Organism: Candida parapsilosis CDC317
Source: Gene Ontology annotations
Aspect: molecular function
Evidence codes: IEA electronic annotation

Genes annotated directly (1):
- PTP2: enables, IEA

GO term: MAP kinase tyrosine phosphatase activity
Catalysis of the reaction: MAP kinase tyrosine phosphate + H2O = MAP kinase tyrosine + phosphate.
Identifier: GO:0033550
Synonyms: tyrosine-specific MAP kinase phosphatase activity
Parent terms: is a protein tyrosine phosphatase activity; is a MAP kinase phosphatase activity
